# ATP biosynthetic process

Organism: Homo sapiens
Source: Harmonizome dataset GO Biological Process Annotations 2023
Set type: biological process
Association: gene-biological process associations from curated gene annotations
Measurement: association by literature curation

The chemical reactions and pathways resulting in the formation of ATP, adenosine 5'-triphosphate, a universally important coenzyme and enzyme regulator. (Gene Ontology, GO_0006754)

Genes (26):
- VPS9D1 (VPS9 domain containing 1)
- ATP5F1A (ATP synthase F1 subunit alpha)
- ALDOA (aldolase, fructose-bisphosphate A)
- ATP5F1B (ATP synthase F1 subunit beta)
- AK9 (adenylate kinase 9)
- ATP5PF (ATP synthase peripheral stalk subunit F6)
- ATP5MC1 (ATP synthase membrane subunit c locus 1)
- ATP5MF (ATP synthase membrane subunit f)
- ATP5MGL (ATP synthase membrane subunit g like)
- ATP5F1D (ATP synthase F1 subunit delta)
- SLC25A13 (solute carrier family 25 member 13)
- ATP5F1E (ATP synthase F1 subunit epsilon)
- ATP5F1C (ATP synthase F1 subunit gamma)
- ATP5MK (ATP synthase membrane subunit k)
- NUDT2 (nudix hydrolase 2)
- ATP5MC2 (ATP synthase membrane subunit c locus 2)
- ATP5MC3 (ATP synthase membrane subunit c locus 3)
- ATP5F1EP2 (ATP synthase F1 subunit epsilon pseudogene 2)
- ATP5PD (ATP synthase peripheral stalk subunit d)
- ATP5ME (ATP synthase membrane subunit e)
- PRKAG2 (protein kinase AMP-activated non-catalytic subunit gamma 2)
- ATP5MJ (ATP synthase membrane subunit j)
- ATP5PO (ATP synthase peripheral stalk subunit OSCP)
- TGFB1 (transforming growth factor beta 1)
- ATP5PB (ATP synthase peripheral stalk-membrane subunit b)
- ATP5MG (ATP synthase membrane subunit g)

Link: http://amigo.geneontology.org/amigo/term/GO_0006754
